# layer 1 of RSC

Organism: Mus musculus
Source: Enrichr library Allen Brain Atlas
Set type: genes expressed above or below the brain average in a brain structure
Resource: http://www.brain-map.org/

Up-regulated or higher (301):
6430548M08Rik, Abcb6, Abcb7, Dcc, Acot12, Acsf3, Adam12, Adam17, Adamts16, Adck1, Adck5, Adcy8, Adh4, Agbl1, Agbl3, Aggf1, Agpat2, AKR1C3, Ankle2, Ankrd17, Arfip2, Arhgap19, Arhgap4, Arhgap5, Arhgef16,
Arhgef7, Artn, Arx, Atf7, Atp12a, Atp1a1, Atxn7l3b, Baiap2l2, Bhlhe40, Bik, Blnk, Bnip3l, C10ORF35, C10ORF54, C10ORF71, Ca5a, Ca5b, Cand2, Caps2, Casp4, Catsper1, Cblc, Ccdc86, Ccl4, Ccn1,
Ccnyl1, Cd1d1, Cd2bp2, Cd300lf, Cd3e, Cd44, Cdc25c, Cdh12, Cdk2, Cdrt4, Cercam, Chek1, Cldn9, Clec12a, Cnn1, Cntn3, Col18a1, Crls1, Crnkl1, Crx, Cryba1, Crybb1, Cryl1, Cspg4, Cst6,
Ctsg, Cux2, Ahrr, Cytl1, Dact2, Dbt, Ddx19a, Ddx42, Dhtkd1, Dkk3, Dmac2, Dnajb13, Dnajb8, Drp2, Dr1, Dsc3, Dtwd1, Dtymk, Dusp23, Efcab7, Efhd2, Eif2b4, Eif4e3, Epha5, Ergic1,
Ern1, Esyt3, Exoc3l, Exosc2, Fadd, Fancl, Fbxl3, Fcer2a, Ferd3l, Fgf1, Fndc3a, Gabpa, Gjb3, Glod5, Gmip, Gng12, Gpank1, Gpd2, Grpr, Gsc2, Haus7, Hddc3, Hoxa5, Hoxc10, Hrh1,
Hrh4, Hsd17b6, Htr1a, Igdcc3, Il1r2, Il20rb, Insm2, Jsrp1, Kbtbd2, Kdm1a, Khdrbs2, Khdrbs3, Sco1, Klf5, Klk7, Lamc1, Lamc2, Lhx2, LOC102723545, Lrig3, Lrit2, Lrrc19, Lrrc25, Lrtm1, Macrod2,
Map3k11, Mast3, Med1, Med18, Memo1, Mphosph6, Mrpl55, Msh4, Msr1, Myadm, Mybpc3, Myl2, Myocd, Naa16, Naa20, Nagk, Neu1, Nop53, Npy1r, Nr3c1, Nr4a1, Nras, Nrk, Nt5c1b, Ntsr2,
Or2t1, Or52i2, Or5ar1, Or6f1, Osbpl10, Osbpl11, P2ry6, Pabpn1l, Pard6b, Parp14, Pcbd2, Pcdha5, Pcna, Pctp, Pdlim1, Pitx2, Pitx3, Plin2, Ccn3, Pole, Polr2c, Polr3c, Pot1a, Ppp4r3b, Prg2,
Prkcz, Prpf38a, Prss16, Pth2r, Ptprh, Rbl1, Rdh10, Rgs18, Rhbdf1, Rhbg, Rhcg, Rims2, Rnf168, Rp9, Rpgrip1, Rph3al, Rsf1, Ruvbl2, Rxfp1, Rxrg, Saa1, Samd7, Sart1, Satb1, Satb2,
Sbds, Sdr42e1, Sec61b, Serpinb13, Sfrp5, Sfxn3, Sirt1, Skap2, Slamf6, Slc10a3, Slc14a2, Slc16a12, Slc17a4, Slc25a45, Slc30a7, Slc4a10, Slmap, Smndc1, Snai1, Snrnp27, Snx32, Sowahb, Spag11b, Spag5, Spatc1,
Spib, Stub1, Syn1, Tafa2, Tbx4, Tdrd6, Tent2, Terf2, Tgfb1, Tgif2lx1, Tgm5, Thbs4, Thra, Timm8b, Tmc1, Tmem100, Tmem229a, Tmem236, Tmem45b, Tmem86a, Tmod4, Tnfaip2, Tnfrsf11a, Tnfrsf19, Top2b,
Traip, Trak2, Triap1, Trp53inp1, Trpt1, Tslp, Tut1, Ubxn2b, Uchl5, Ulk3, Ushbp1, Vps37b, Vps72, Wdsub1, Wnt9a, Xkr7, Zbed3, Zbtb16, Zbtb33, Zbtb7a, Zc3h14, Zfp428, Zfp473, Zfp560, Zfp641,
ZNF729

Down-regulated or lower (300):
A3galt2, Abca2, Abhd4, Abt1, Acads, Acadsb, Acoxl, Actl7b, Actr5, Adam28, Agpat4, Ahcyl2, Aldh1l1, Alms1, Angel2, Anln, Arhgap36, Armc7, Asb7, Atp11c, Avil, B4galnt2, Batf3, Bbox1, Bbs4,
Bcl6b, Bcs1l, Bend3, Boll, C11ORF70, C14ORF166, C15ORF26, C16ORF58, C16ORF72, C1ORF74, C20ORF196, Cachd1, Calr3, Cat, Ccdc127, Cd5l, Cdc50b, Cdca4, Cep120, Chaf1a, Chat, Chek2, Chst7, Cidec, Clptm1l,
Cmpk1, Col9a2, Comtd1, Coq7, Cpsf2, Crebzf, Cst8, Ctnnal1, CYP2C18, Cyp2e1, Dclre1b, Dcun1d4, Ddx19b, Ddx52, Ddx60, Dennd2c, Dnajb4, Dnhd1, Dpm3, Dtd1, Dtwd2, Dync1h1, Eaf2, Enpp4, Evx1,
Fah, Fbp1, Fbxo5, Fgd5, Fgf3, Fig4, Fitm1, Fkbp10, Fkbp3, Fpgs, Gast, Gdpd4, Gen1, Ggn, Gkap1, Glb1l, Glo1, Glyat, Gpat3, Gpr75, Gprc5b, Grem2, Grhl2, Gstcd, Hdac10,
Hexim2, Idh1, Ift122, Ift52, Igbp1, Il27ra, Immt, Iscu, Izumo1r, Jkamp, Kctd10, KIAA1324L, Klhl1, Klhl17, Klhl32, Klkb1, Krt75, Kti12, Lancl3, Lars2, Ldlr, Letmd1, Limk1, LOC101929469, Lpcat1,
Lrrc27, Lrrc49, Lrrc8c, Lrsam1, Mab21l2, Mael, Mark4, Mcm8, Meox2, Mepce, Mip, Mmel1, Mmp15, Mmp7, Mpnd, Mrgpre, Mrpl19, Ms4a7, Mttp, Mycbpap, Myl9, Nanos1, Nans, NAT6, Nbas,
Nenf, Nfatc1, Nfatc2, Nlrc5, Nlrp9b, Notch4, Noto, Nsfl1c, Nsun4, Nsun7, Oc90, Olig3, Or11h6, Or52h1, Ostc, Padi2, Pappa2, Paqr5, Patl2, Pcsk4, Pcyox1l, Pde3a, Pde6h, Pex6, Pgk1,
Pik3r4, Pikfyve, Pink1, Pkd2l2, Pla2g4c, Pld5, Plekha1, Plekhm3, Plpp4, Pm20d2, Poc1b, Polr2b, Ppp1r27, Ppp4c, Ppy, Prc1, Prdm14, Prpsap2, Prss41, Psmg2, Pstpip2, Ptbp2, Pwp1, Pym1, Rad17,
Rad50, Rala, Rasip1, Rbbp6, Rbm11, Rbm4, Rbm5, Reg3g, Ric8b, Rnf7, Rpp30, S100a5, Samhd1, Sav1, Sbno2, Scn10a, Scpep1, Septin4, Sertad4, Sfrp2, Sft2d2, Shc1, She, Sigirr, Slc24a4,
Slc25a17, Slc25a34, Slc35a3, Slc38a1, Slc5a8, Smad2, Snrnp48, Sntb1, Snx6, Sox15, Spats2, Spo11, Srebf1, St18, Stambpl1, Stoml2, Stx18, Sufu, SULT1C3, Supv3l1, Tapbp, Tasp1, Tbc1d10c, Tcea3, Tcf7l1,
Tfpi, Tgds, Timcc, Timm23, Tmbim1, Tmc4, Tmem186, Tmem209, Tmem219, Tmem26, Tmem53, Tmem67, Tmem79, Tmem87b, Tmf1, Top1mt, Top3a, Tpp2, Trex1, Trip11, Trnt1, Trp53i13, Tspan7, Tssk4, Ttll12,
Ube2q2, Ube2v2, Uqcrc2, Usp39, Vars1, Vasp, Vat1, Veph1, Vps50, Vsig8, Vwf, Wdr55, Whamm, Zbtb5, Zcrb1, Zfand2b, Zfhx3, Zfp202, Zfp30, Zfp82, Zmpste24, ZNF205, ZNF454, ZNF519, ZNF726
